Organism: Homo sapiens
Source: Harmonizome dataset HMDB Metabolites of Enzymes
Set type: metabolite
Association: protein-metabolite associations by manual literature curation
Measurement: association by literature curation

Genes (77):
- SCGB1A1 (secretoglobin family 1A member 1)
- PLA2G2E (phospholipase A2 group IIE)
- PLCD3 (phospholipase C delta 3)
- PLSCR1 (phospholipid scramblase 1)
- APOA5 (apolipoprotein A5)
- LRAT (lecithin retinol acyltransferase)
- LCAT (lecithin-cholesterol acyltransferase)
- PITPNM3 (PITPNM family member 3)
- ATP8B2 (ATPase phospholipid transporting 8B2)
- LPCAT2 (lysophosphatidylcholine acyltransferase 2)
- PCYT1B (phosphate cytidylyltransferase 1B, choline)
- ATP8B4 (ATPase phospholipid transporting 8B4 (putative))
- PLTP (phospholipid transfer protein)
- LPCAT3 (lysophosphatidylcholine acyltransferase 3)
- PEBP1 (phosphatidylethanolamine binding protein 1)
- PLSCR3 (phospholipid scramblase 3)
- PLD1 (phospholipase D1)
- PLSCR2 (phospholipid scramblase 2)
- PLSCR4 (phospholipid scramblase 4)
- CLC (Charcot-Leyden crystal galectin)
- LPCAT1 (lysophosphatidylcholine acyltransferase 1)
- PLA2G4E (phospholipase A2 group IVE)
- SGMS1 (sphingomyelin synthase 1)
- ATP10A (ATPase phospholipid transporting 10A (putative))
- PLSCR5 (phospholipid scramblase family member 5)
- ATP8A1 (ATPase phospholipid transporting 8A1)
- PLA2G6 (phospholipase A2 group VI)
- ATP11A (ATPase phospholipid transporting 11A)
- PNPLA6 (patatin like domain 6, lysophospholipase)
- ATP11B (ATPase phospholipid transporting 11B (putative))
- PLA2G4C (phospholipase A2 group IVC)
- PLD6 (phospholipase D family member 6)
- ATP10B (ATPase phospholipid transporting 10B (putative))
- CEPT1 (choline/ethanolamine phosphotransferase 1)
- PLA2G2C (phospholipase A2 group IIC)
- MOGAT2 (monoacylglycerol O-acyltransferase 2)
- PITPNA (phosphatidylinositol transfer protein alpha)
- PLA2G3 (phospholipase A2 group III)
- PLA2G10 (phospholipase A2 group X)
- ATP10D (ATPase phospholipid transporting 10D (putative))
- PLA2G2F (phospholipase A2 group IIF)
- PLA2G15 (phospholipase A2 group XV)
- PITPNM2 (phosphatidylinositol transfer protein membrane associated 2)
- LYPLA2 (lysophospholipase 2)
- PLA2G4A (phospholipase A2 group IVA)
- PLA2G2A (phospholipase A2 group IIA)
- PITPNM1 (phosphatidylinositol transfer protein membrane associated 1)
- PLA2G12B (phospholipase A2 group XIIB)
- ABCB4 (ATP binding cassette subfamily B member 4)
- PCTP (phosphatidylcholine transfer protein)
- ATP8B3 (ATPase phospholipid transporting 8B3)
- PLA2G2D (phospholipase A2 group IID)
- PLA2G12A (phospholipase A2 group XIIA)
- ATP8A2 (ATPase phospholipid transporting 8A2)
- ATP11C (ATPase phospholipid transporting 11C (ATP11C blood group))
- PITPNB (phosphatidylinositol transfer protein beta)
- CHKA (choline kinase alpha)
- PCYT1A (phosphate cytidylyltransferase 1A, choline)
- ATP8B1 (ATPase phospholipid transporting 8B1)
- PEBP4 (phosphatidylethanolamine binding protein 4)
- ARFGAP1 (ARF GTPase activating protein 1)
- PLD3 (phospholipase D family member 3)
- PLA2G4D (phospholipase A2 group IVD)
- PLD4 (phospholipase D family member 4)
- SGMS2 (sphingomyelin synthase 2)
- PTDSS1 (phosphatidylserine synthase 1)
- PEMT (phosphatidylethanolamine N-methyltransferase)
- PLD2 (phospholipase D2)
- PLA2G1B (phospholipase A2 group IB)
- LYPLA1 (lysophospholipase 1)
- PLA2G4B (phospholipase A2 group IVB)
- PLA2G4F (phospholipase A2 group IVF)
- CHPT1 (choline phosphotransferase 1)
- BDH1 (3-hydroxybutyrate dehydrogenase 1)
- ATP9A (ATPase phospholipid transporting 9A)
- PLB1 (phospholipase B1)
- PLA2G5 (phospholipase A2 group V)

Gene list: PC(15:0/20:4(5Z,8Z,11Z,14Z))
Link: http://www.hmdb.ca/metabolites/HMDB07949
